# DIAPH1-related sensorineural hearing loss-thrombocytopenia syndrome

Organism: Homo sapiens
Source: Orphanet rare diseases and associated genes

A rare genetic disease characterized by progressive and severe sensorineural hearing loss with onset in the first decade of life, associated with mild thrombocytopenia, often with enlarged platelets. Most patients do not show significant bleeding tendency.

Associated genes (1):
- DIAPH1 (diaphanous related formin 1): disease-causing germline mutation(s) (gain of function), PMID:26912466 PMID:27808407

Identifier: ORPHA:494444
Parent terms: is a Rare syndromic genetic deafness; is a Syndromic constitutional thrombocytopenia
